# MP_ABNORMAL_B_CELL_CALCIUM_ION_HOMEOSTASIS

Organism: Mus musculus
Source: MSigDB 2026.2.Mm, Mammalian Phenotype Ontology

any anomaly in the processes involved in the maintenance of an internal equilibrium of calcium ions within the B cells

Members (14):
- Pik3cd (phosphatidylinositol-4,5-bisphosphate 3-kinase catalytic subunit delta)
- Dok3 (docking protein 3)
- Btk (Bruton agammaglobulinemia tyrosine kinase)
- Niban3 (niban apoptosis regulator 3)
- Plcl2 (phospholipase C-like 2)
- Rgs1 (regulator of G-protein signaling 1)
- Ms4a1 (membrane-spanning 4-domains, subfamily A, member 1)
- Cd72 (CD72 antigen)
- Sppl2a (signal peptide peptidase like 2A)
- Abl1 (Abl proto-oncogene 1, non-receptor tyrosine kinase)
- Cd22 (CD22 antigen)
- Mavs (mitochondrial antiviral signaling protein)
- Plcg2 (phospholipase C, gamma 2)
- Lax1 (lymphocyte transmembrane adaptor 1)

Exact source: MP:0014469
